Organism: Homo sapiens
Source: miEAA, miRTarBase mature

microRNAs (1):
- hsa-miR-124-3p

microRNA set: ARPP21
